Leptodactylus fallax: curated Gene Ontology annotations
Source: UniProt-GOA
Evidence codes: EXP inferred from experiment; IDA direct assay

male courtship behavior (biological process, GO:0008049)
- P84816 (Aggression-stimulating peptide): involved in, IDA PMID:15752573

extracellular region (cellular component, GO:0005576)
- P84816: located in, IDA PMID:15752573
- P0DQJ8 (Ocellatin-F1): located in, EXP PMID:15544856
